Relations of Homo sapiens CILK1 in MSigDB transcription factor motif sets, through Pathway Commons

CILK1 has its expression controlled by BACH2; FOXA1; FOXD3; FOXF2; FOXI1; FOXJ1; FOXJ2; FOXO3; FOXO4; FOXQ1; JUN; LEF1; POU6F1; SRY.